Organism: Homo sapiens
Source: Rat Genome Database disease ontology annotations
Evidence codes: EXP inferred from experiment; IAGP association of genotype and phenotype; IDA direct assay; IEA electronic annotation; IEP expression pattern; IMP mutant phenotype; ISO sequence orthology

Genes annotated directly (101):
- MIR23A (microRNA 23a): IEP PMID:21693609
- SIRT1 (sirtuin 1): IEP PMID:21890195
- GSTM3 (glutathione S-transferase mu 3): IEP PMID:22410570
- TRA2B (transformer 2 beta homolog): IEP PMID:24098751
- SQSTM1 (sequestosome 1): EXP from CTD PMID:23922739
- ELN (elastin): IEP PMID:16123400
- IMPG1 (interphotoreceptor matrix proteoglycan 1): IAGP from ClinVar PMID:28041643
- BAD (BCL2 associated agonist of cell death): severity, IEP PMID:22773904
- CX3CR1 (C-X3-C motif chemokine receptor 1): IAGP PMID:15208270; IAGP PMID:15944936; IAGP PMID:22816662; 1 more
- SOD2 (superoxide dismutase 2): ISO PMID:17898259
- MMP2 (matrix metallopeptidase 2): susceptibility, IAGP PMID:18359774
- CRB1 (crumbs cell polarity complex component 1): IAGP from ClinVar PMID:29391521; ISO PMID:24432192
- ADAMTS2 (ADAM metallopeptidase with thrombospondin type 1 motif 2): IAGP from ClinVar PMID:25741868
- MT-ND4 (mitochondrially encoded NADH dehydrogenase 4): IAGP PMID:19434233
- AP5B1 (adaptor related protein complex 5 subunit beta 1): IAGP from ClinVar PMID:25741868
- GSTM1 (glutathione S-transferase mu 1): IEP PMID:22410570 | susceptibility, IAGP PMID:21212706
- RLBP1 (retinaldehyde binding protein 1): EXP from CTD PMID:30742112
- SRSF10 (serine and arginine rich splicing factor 10): IEP PMID:24098751
- PRDM13 (PR/SET domain 13): IAGP from ClinVar PMID:25741868
- MT-TS2 (mitochondrially encoded tRNA serine 2 (AGU/C)): IAGP from ClinVar PMID:25741868
- CDKN1A (cyclin dependent kinase inhibitor 1A): IEP PMID:20054800
- SERPING1 (serpin family G member 1): IAGP PMID:20576771; IEP PMID:21852020 | susceptibility, IAGP PMID:20606025
- AFG3L2 (AFG3 like matrix AAA peptidase subunit 2): IAGP from ClinVar PMID:20725928
- RAB28 (RAB28, member RAS oncogene family): IAGP from ClinVar PMID:23746546
- TNFRSF10A (TNF receptor superfamily member 10a): EXP from CTD PMID:21909106
- IL17A (interleukin 17A): IEP PMID:21762495 | susceptibility, IAGP PMID:25028103
- CRX (cone-rod homeobox): IAGP from ClinVar
- CD36 (CD36 molecule (CD36 blood group)): ISO PMID:18288886
- THRB (thyroid hormone receptor beta): IAGP from ClinVar PMID:25741868
- CDHR1 (cadherin related family member 1): IAGP from ClinVar PMID:23044944
- KDR (kinase insert domain receptor): ISO PMID:21731737 | treatment, IAGP PMID:24365177
- PON1 (paraoxonase 1): IEP PMID:23432778 | susceptibility, IAGP PMID:22956172; IAGP PMID:23538572
- FLT1 (fms related receptor tyrosine kinase 1): ISO PMID:21731737
- HSPA8 (heat shock protein family A (Hsp70) member 8): IEP PMID:19684010
- PDE6B (phosphodiesterase 6B): IAGP from ClinVar PMID:25741868
- SLC16A8 (solute carrier family 16 member 8): EXP from CTD PMID:26691988
- HTRA1 (HtrA serine peptidase 1): IAGP from ClinVar; IAGP from ClinVar PMID:18164066; IAGP from ClinVar PMID:18316707; 2 more
- ATF6 (activating transcription factor 6): IAGP from ClinVar
- HIC1 (HIC ZBTB transcriptional repressor 1): EXP from CTD PMID:30742112
- RPGR (retinitis pigmentosa GTPase regulator): EXP from CTD PMID:12160730; IAGP from ClinVar; IAGP from ClinVar PMID:10932196; 1 more
- MBD2 (methyl-CpG binding domain protein 2): ISO PMID:24939308
- TIMP3 (TIMP metallopeptidase inhibitor 3): EXP from CTD PMID:26691988
- SERPINE1 (serpin family E member 1): IEP PMID:17675241
- CEP290 (centrosomal protein 290): IAGP from ClinVar PMID:16909394
- SOD1 (superoxide dismutase 1): ISO PMID:16844785 | susceptibility, IEP PMID:23848218
- CRP (C-reactive protein): IEP PMID:16225921 | susceptibility, IDA PMID:20346514
- C9 (complement C9): EXP from CTD PMID:24036952
- GSR (glutathione-disulfide reductase): IDA PMID:7803358
- ERCC6 (ERCC excision repair 6, chromatin remodeling factor): EXP from CTD PMID:16754848 | onset, IEP PMID:21072178
- IMPG2 (interphotoreceptor matrix proteoglycan 2): IAGP from ClinVar PMID:20673862; IAGP from ClinVar PMID:28492532
- SAMD7 (sterile alpha motif domain containing 7): IAGP from ClinVar; IAGP from OMIM; IAGP from ClinVar PMID:25741868
- FAS (Fas cell surface death receptor): severity, IEP PMID:9488273
- PRPH2 (peripherin 2): IAGP from ClinVar PMID:10627133; IAGP PMID:14557182; IAGP from ClinVar PMID:16916875; 3 more
- RP1L1 (RP1 like 1): IAGP from ClinVar PMID:20826268
- NFE2L2 (NFE2 like bZIP transcription factor 2): IAGP PMID:23276910; ISO PMID:21559389
- TLR4 (toll like receptor 4): EXP from CTD PMID:15829498 | susceptibility, IAGP PMID:15829498
- MT-TL1 (mitochondrially encoded tRNA leucine 1 (UUA/G)): IAGP from ClinVar PMID:10799437
- NMNAT1 (nicotinamide nucleotide adenylyltransferase 1): EXP from CTD PMID:22842229
- CFB (complement factor B): EXP from CTD PMID:16518403; IAGP from ClinVar; IAGP PMID:18806293; 7 more | susceptibility, IAGP PMID:22232432
- TOPORS (TOP1 binding arginine/serine rich protein, E3 ubiquitin ligase): IAGP from ClinVar PMID:25741868
- MIR184 (microRNA 184): EXP from CTD PMID:35690295
- C2 (complement C2): EXP from CTD PMID:16518403; IAGP PMID:17576744 | susceptibility, IAGP PMID:16518403; IAGP PMID:18806293; IAGP PMID:22232432; 1 more
- PARP12 (poly(ADP-ribose) polymerase family member 12): EXP from CTD PMID:30742112
- EFEMP1 (EGF-like fibulin extracellular matrix protein 1): IEP PMID:12242346; ISO PMID:17666404
- BAX (BCL2 associated X, apoptosis regulator): IEP PMID:20054800
- ADIPOR1 (adiponectin receptor 1): IAGP PMID:22387454
- SPG7 (SPG7 matrix AAA peptidase subunit, paraplegin): IAGP from ClinVar PMID:16534102
- VEGFA (vascular endothelial growth factor A): EXP from CTD PMID:15788408
- APOE (apolipoprotein E): EXP from CTD PMID:16453339; IMP PMID:16079201; IEA from GAD PMID:15118671 | susceptibility, IAGP PMID:12567264; IAGP PMID:19384966
- C1QTNF5 (C1q and TNF related 5): EXP from CTD PMID:16123441
- GLMN (glomulin): IAGP from ClinVar PMID:25741868
- CRYAB (crystallin alpha B): treatment, ISO PMID:25483086
- ARMS2 (age-related maculopathy susceptibility 2): EXP from CTD PMID:17884985
- C3 (complement C3): EXP from CTD PMID:17767156; IAGP PMID:18325906; IAGP PMID:20157618; 1 more
- CNGA3 (cyclic nucleotide gated channel subunit alpha 3): IAGP from ClinVar PMID:11536077
- SERPINF1 (serpin family F member 1): IEP PMID:16019000; ISO PMID:21191149
- KCNV2 (potassium voltage-gated channel modifier subfamily V member 2): IAGP from ClinVar; IAGP from ClinVar PMID:25741868
- ATIC (5-aminoimidazole-4-carboxamide ribonucleotide formyltransferase/IMP cyclohydrolase): IAGP from ClinVar PMID:15114530; IAGP from ClinVar PMID:25741868
- PTCH1 (patched 1): IAGP from ClinVar PMID:25741868
- DYRK1A (dual specificity tyrosine phosphorylation regulated kinase 1A): IAGP from ClinVar PMID:25944381
- ERCC2 (ERCC excision repair 2, TFIIH core complex helicase subunit): susceptibility, IAGP PMID:20375340
- USH2A (usherin): IAGP from ClinVar PMID:10729113
- ESR1 (estrogen receptor 1): IAGP PMID:17325140
- CERKL (CERK like autophagy regulator): IAGP from ClinVar PMID:25741868
- BEST1 (bestrophin 1): IAGP from ClinVar PMID:10737974; IAGP from ClinVar PMID:10854112; IAGP from ClinVar PMID:21273940; 1 more
- CAMTA1 (calmodulin binding transcription activator 1): IAGP from ClinVar PMID:25741868
- UBAP1L (ubiquitin associated protein 1 like): IAGP from ClinVar PMID:25741868
- MMP9 (matrix metallopeptidase 9): IEP PMID:22490043 | severity, IEP PMID:22773904
- CFI (complement factor I): EXP from CTD PMID:23685748; IAGP PMID:23685748 | disease progression, IAGP PMID:22815349
- OPA1 (OPA1 mitochondrial dynamin like GTPase): IAGP from ClinVar PMID:11440989
- CFH (complement factor H): EXP from CTD PMID:16518403; IAGP PMID:17517971; IAGP PMID:21909106; 1 more | disease progression, IAGP PMID:17456821 | susceptibility, IAGP PMID:16379025; IAGP PMID:16877387; IAGP PMID:23362846; 1 more
- PPARGC1A (PPARG coactivator 1 alpha): IAGP PMID:23335958
- NQO1 (NAD(P)H quinone dehydrogenase 1): IAGP PMID:23276910
- NAA10 (N-alpha-acetyltransferase 10, NatA catalytic subunit): IAGP from ClinVar PMID:25741868
- CDKN1B (cyclin dependent kinase inhibitor 1B): IEP PMID:20054800
- BMP4 (bone morphogenetic protein 4): IEP PMID:19158083
- TYR (tyrosinase): IAGP from ClinVar PMID:25577957
- ABCA4 (ATP binding cassette subfamily A member 4): EXP from CTD PMID:16968212; IAGP from ClinVar; IAGP from ClinVar PMID:10090887; 11 more | susceptibility, IAGP PMID:9295268
- CACNG3 (calcium voltage-gated channel auxiliary subunit gamma 3): susceptibility, IAGP PMID:21169531
- CCL2 (C-C motif chemokine ligand 2): ISO PMID:14566334; ISO PMID:17652758; ISO PMID:24142887 | severity, IEP PMID:22172228
- CCR2 (C-C motif chemokine receptor 2): IEP PMID:16857270

Shown not to apply (12):
- CFI : no association, IAGP PMID:23900096
- C2 : no association, IAGP PMID:19169232; IAGP PMID:22273503; IAGP PMID:23112567
- SERPING1 : no association, IAGP PMID:19169411; IAGP PMID:20606025; IAGP PMID:21526158
- CFB : no association, IAGP PMID:18806293; IAGP PMID:22273503
- PON1 : no association, IAGP PMID:15488805; IAGP PMID:15774926
- APOE : no association, IAGP PMID:10859513
- TLR4 : no association, IAGP PMID:18172114; IAGP PMID:19628747
- MMP2 : no association, IAGP PMID:23536957
- EFEMP1 : no association, ISO PMID:17872905
- CX3CR1 : no association, IAGP PMID:22816662; IAGP PMID:25050486
- CCR2 : no association, IEP PMID:18172114
- CFH : no association, IAGP PMID:16710702

Further genes annotated to more specific terms (63):
- ABCB4 (ATP binding cassette subfamily B member 4)
- ALMS1 (ALMS1 centrosome and basal body associated protein)
- ANXA5 (annexin A5)
- APOH (apolipoprotein H)
- CAPN5 (calpain 5)
- CD46 (CD46 molecule)
- CDH3 (cadherin 3)
- CFHR1 (complement factor H related 1)
- CFHR3 (complement factor H related 3)
- CHST6 (carbohydrate sulfotransferase 6)
- CLEC3B (C-type lectin domain family 3 member B)
- CLU (clusterin)
- CNGB3 (cyclic nucleotide gated channel subunit beta 3)
- COL2A1 (collagen type II alpha 1 chain)
- CRYBA1 (crystallin beta A1)
- CST3 (cystatin C)
- CTNNA1 (catenin alpha 1)
- DCT (dopachrome tautomerase)
- ELAC2 (elaC ribonuclease Z 2)
- ELOVL4 (ELOVL fatty acid elongase 4)
- EPO (erythropoietin)
- FBLN5 (fibulin 5)
- FBN2 (fibrillin 2)
- FGD6 (FYVE, RhoGEF and PH domain containing 6)
- FGF2 (fibroblast growth factor 2)
- FGFR1 (fibroblast growth factor receptor 1)
- FLVCR1 (FLVCR choline and heme transporter 1)
- GSTP1 (glutathione S-transferase pi 1)
- GSTT1 (glutathione S-transferase theta 1)
- HGSNAT (heparan-alpha-glucosaminide N-acetyltransferase)
- HIF1A (hypoxia inducible factor 1 subunit alpha)
- HMCN1 (hemicentin 1)
- IGF1 (insulin like growth factor 1)
- IGF1R (insulin like growth factor 1 receptor)
- IGFBP2 (insulin like growth factor binding protein 2)
- IL6 (interleukin 6)
- IL6R (interleukin 6 receptor)
- LOC126805794
- LOXL1 (lysyl oxidase like 1)
- LRIT3 (leucine rich repeat, Ig-like and transmembrane domains 3)
- MAPK8 (mitogen-activated protein kinase 8)
- MAPKAPK3 (MAPK activated protein kinase 3)
- MC1R (melanocortin 1 receptor)
- MFSD8 (major facilitator superfamily domain containing 8)
- MIR210 (microRNA 210)
- MTHFR (methylenetetrahydrofolate reductase)
- NDP (norrin cystine knot growth factor NDP)
- NOS3 (nitric oxide synthase 3)
- PDGFB (platelet derived growth factor subunit B)
- PDGFRB (platelet derived growth factor receptor beta)
- PROM1 (prominin 1)
- RAX2 (retina and anterior neural fold homeobox 2)
- RDH8 (retinol dehydrogenase 8)
- RP2 (RP2 activator of ARL3 GTPase)
- SAXO6 (stabilizer of axonemal microtubules 6)
- SKI (SKI proto-oncogene)
- SNRNP200 (small nuclear ribonucleoprotein U5 subunit 200)
- TIMP1 (TIMP metallopeptidase inhibitor 1)
- TIMP2 (TIMP metallopeptidase inhibitor 2)
- TLR2 (toll like receptor 2)
- TLR3 (toll like receptor 3)
- VLDLR (very low density lipoprotein receptor)
- VPS13B (vacuolar protein sorting 13 homolog B)

Disease: macular degeneration
A retinal degeneration characterized by gradual deterioration of light-sensing cells in the tissues at the back of the eye and has symptom vision loss.
Identifier: DOID:4448
Synonyms: macular degeneration of retina; macular degenerations; macular dystrophies; macular dystrophy; MACULAR DYSTROPHY WITH OR WITHOUT CONE DYSFUNCTION; MACULAR DYSTROPHY WITH OR WITHOUT EXTRAOCULAR FEATURES
Parent terms: is a retinal degeneration; is a Diseases of the Aged
Child terms with annotated genes: occult macular dystrophy (4); vitelliform macular dystrophy (6); bestrophinopathy (2); patterned macular dystrophy (4); retinitis pigmentosa 91 (3); retinal macular dystrophy (4); Sorsby's fundus dystrophy (1); congenital hypotrichosis with juvenile macular dystrophy (1); ectodermal dysplasia, ectrodactyly, and macular dystrophy syndrome (1); Kuhnt-Junius degeneration (32); degeneration of macula and posterior pole (76); macular retinal edema (16); X-Linked Macular Dystrophy (1); Geographic Atrophy (3); Macular Dystrophy with Central Cone Involvement (1); Macular Degeneration, Early-Onset (1)
